R4BL(WBbt:0004028)
Caenorhabditis elegans, WormEnrichr library Anatomic Associations WormBase 2018

Set type: genes associated with an anatomical structure

Genes (28):
arl-13, arl-6, atp-2, bbs-1, bbs-2, bbs-5, bbs-8, che-13, che-2, cwp-5, eat-20, ida-1, ins-2, klp-6, ldb-1, lov-1, mab-20, mab-3, mec-6, nphp-1, nphp-4, osm-12, osm-5, osm-9, pkd-2,
sop-3, stam-1, unc-130
